GO term: nucleosome disassembly
Species: Canis lupus familiaris
Database: Gene Ontology annotations
Description: The controlled breakdown of nucleosomes, the beadlike structural units of eukaryotic chromatin composed of histones and DNA.
Identifier: GO:0006337
Parent terms: is a protein-DNA complex disassembly; is a nucleosome organization
Aspect: biological process
Evidence codes: IBA biological aspect of ancestor; IEA electronic annotation

Genes annotated directly (2):
- ATAD2B (ATPase family AAA domain containing 2B): involved in, IBA; IEA
- ATAD2 (ATPase family AAA domain containing 2): involved in, IBA; IEA

Genes annotated directly: involved in, IEA (6):
- SSRP1 (structure specific recognition protein 1)
- H2AC25 (H2A clustered histone 25)
- MPO (myeloperoxidase)
- SUPT16H (SPT16 homolog, facilitates chromatin remodeling subunit)
- GRWD1 (glutamate rich WD repeat containing 1)
- TNP1 (transition protein 1)
